Organism: Homo sapiens
Source: Enrichr library Orphanet Augmented 2021
Set type: genes associated with a disease
Resource: http://www.orphadata.org/

Genes (101):
RCSD1, GPR174, CD300A, CD3D, NCR3, SEPTIN1, PARVG, FMNL1, GIMAP4, CARD8, GRAP2, ZNF831, LINGO3, C16orf54, AKNA, SLAMF6, PTPRC, MYO1F, GIMAP7, TRDC, GIMAP1, C11orf21, FAM78A, TAGAP, RIPOR2,
IL18RAP, WAS, LCP2, TESPA1, RASGRP2, NKG7, CD48, LTB, ITGAL, CD244, ATG16L2, NLRC3, RGL4, CD6, MYO1G, UBASH3A, ARHGAP9, GRAP, SH2D3C, GZMM, ARHGAP25, GAB3, SASH3, TREML2, ARHGAP45,
CD40LG, JAK3, CD3E, FUT7, ARHGAP30, TIPE2, SNX20, STAT5A, WIPF1, CD2, DPEP2, SH2D1A, PRKCB, CXorf65, TNFRSF1B, PSTPIP1, P2RY8, TBC1D10C, GIMAP5, CEACAM21, NLRP6, CR1, TSPAN32, JAML, ZAP70,
IL2RG, PRF1, CD52, RASGRP4, IKZF1, TRBC1, CD247, GMFG, IL10RA, TBX21, GIMAP6, CD53, CD37, EZH1, FGR, IL16, CD5, PLCB2, ACAP1, STAT5B, GIMAP8, DOK2, GNLY, S1PR4, RASAL3,
BIN2

Gene list: Laron syndrome with immunodeficiency ORPHA:220465
